Organism: Homo sapiens
Source: DisGeNET, curated associations
Class: Congenital Abnormality

Associated genes (28):
- NAT2 (N-acetyltransferase 2): score 0.30; CTD; 1 papers
- BHMT (betaine--homocysteine S-methyltransferase): score 0.30; CTD; 1 papers
- CSF2 (colony stimulating factor 2): score 0.30; CTD; 1 papers
- CYP1A2 (cytochrome P450 family 1 subfamily A member 2): score 0.30; CTD; 1 papers
- FOLR1 (folate receptor alpha): score 0.30; CTD; 1 papers
- FOLR2 (folate receptor beta): score 0.30; CTD; 1 papers
- GLI3 (GLI family zinc finger 3): score 0.30; CTD; 1 papers
- IFNG (interferon gamma): score 0.30; CTD; 1 papers
- INS (insulin): score 0.30; CTD; 1 papers
- MTHFD1 (methylenetetrahydrofolate dehydrogenase, cyclohydrolase and formyltetrahydrofolate synthetase 1): score 0.30; CTD; 2 papers
- MTHFR (methylenetetrahydrofolate reductase): score 0.30; CTD; 1 papers
- NPY1R (neuropeptide Y receptor Y1): score 0.30; CTD; 1 papers
- PAX3 (paired box 3): score 0.30; CTD; 3 papers
- PRSS8 (serine protease 8): score 0.30; CTD; 1 papers
- PYY (peptide YY): score 0.30; CTD; 1 papers
- RRM1 (ribonucleotide reductase catalytic subunit M1): score 0.30; CTD; 1 papers
- CCL2 (C-C motif chemokine ligand 2): score 0.30; CTD; 0 papers
- SKI (SKI proto-oncogene): score 0.30; CTD; 1 papers
- TBXT (T-box transcription factor T): score 0.30; CTD; 0 papers
- ZIC2 (Zic family zinc finger 2): score 0.30; CTD; 1 papers
- SPINT2 (serine peptidase inhibitor, Kunitz type 2): score 0.30; CTD; 1 papers
- CECR2 (CECR2 histone acetyl-lysine reader): score 0.30; CTD; 1 papers
- GHRL (ghrelin and obestatin prepropeptide): score 0.30; CTD; 1 papers
- VANGL2 (VANGL planar cell polarity protein 2): score 0.30; CTD; 1 papers
- GRHL3 (grainyhead like transcription factor 3): score 0.30; CTD; 1 papers
- FUZ (fuzzy planar cell polarity protein): score 0.30; CTD; 0 papers
- VANGL1 (VANGL planar cell polarity protein 1): score 0.30; CTD; 2 papers
- ZIC5 (Zic family zinc finger 5): score 0.30; CTD; 1 papers

Disease: Neurenteric Cyst
UMLS: C0027806
